# Caffeic acid

Organism: Mus musculus
Source: miEAA, SM2miR mature

microRNAs (5):
mmu-let-7b-3p, mmu-miR-1a-3p, mmu-miR-291b-5p, mmu-miR-30c-1-3p, mmu-miR-467b-3p
